# Amino acids regulate mTORC1

Organism: Rattus norvegicus
Source: Reactome, Enrichment Map gene sets
Note: members projected from human orthologs

Genes (54):
Atp6v0b Atp6v0c Atp6v0d1 Atp6v0d2 Atp6v0e1 Atp6v0e2 Atp6v1a Atp6v1b1 Atp6v1b2 Atp6v1c1 Atp6v1c2 Atp6v1d Atp6v1e1 Atp6v1e2 Atp6v1f Atp6v1g1 Atp6v1g2 Atp6v1g3 Atp6v1h Castor1 Castor2 Depdc5 ENSRNOG00000066475 Flcn Fnip1
Fnip2 Itfg2 Kics2 Lamtor1 Lamtor3 Lamtor4 Lamtor5 Mios Mlst8 Mtor Nprl2 Nprl3 Rheb Rptor Rraga Rragb Rragc Rragd Samtor Sec13 Sesn1 Sesn2 Sesn3 Sh3bp4 Slc38a9
Szt2 Tcirg1 Wdr24 Wdr59

Identifier: 10187055
